HOXA13 (Homo sapiens): relations recorded in MSigDB transcription factor motif sets

HOXA13 has its expression controlled by DDIT3; E2F1; FOXC1; GATA1; IRF1; IRF8; JUN; LEF1; MAZ; NKX2-1; POU2F1; SP1; VDR; ZEB1.